Organism: Homo sapiens
Source: Enrichr library Enrichr Submissions TF-Gene Coocurrence
Set type: genes that most often occur with a transcription factor in gene lists submitted by users
Resource: http://amp.pharm.mssm.edu/Enrichr

Genes (299):
ABCA1, ABLIM1, ACSL1, ACTB, ADD3, ADM, AHNAK, AK4, ALCAM, ALDOA, ALDOC, ANGPTL4, ANK1, ANXA2, ARID5B, ARL4C, ARRDC3, ASNS, ATF3, ATF4, ATP1B1, ATXN1, AURKB, B2M, BCL2L11,
BCL6, BHLHE40, BHLHE41, BNIP3, BNIP3L, BTG1, BTG2, CA2, CADM1, CAMK2N1, CAT, CCN1, CCN2, CCND1, CCND2, CCNG1, CCNG2, CD44, CD9, CDKN1A, CDKN1B, CEBPB, CEBPD, CELSR1, CITED2,
CKB, CLIC4, CLU, COLEC11, CPEB4, CREBRF, CREG1, CSRP1, CSTB, CTDSP2, CTSB, CXCR4, DBP, DDIT3, DDIT4, DDR2, DHRS3, DLC1, DNPEP, DPYSL2, DUSP1, DUSP5, DUSP6, EEF1A1, EFNA1,
EFNA2, EGLN1, EGLN3, EGR1, ELOVL6, EMP1, ENC1, ENO1, ENO2, EPAS1, EPRS1, ERRFI1, ETS1, ETS2, F3, FABP5, FADS1, FAM162A, FANCA, FBXO32, FDFT1, FKBP5, FN1, FOS, FOSL2,
FOXO1, FOXO3, FTH1, GABARAPL1, GADD45A, GADD45B, GAPDH, GBE1, GLUL, GPI, GRN, GSN, H1-0, H1-2, HBP1, HECA, HERPUD1, HES1, HHAT, HIF1A, HMOX1, HOOK1, HOOK2, HSP90AA1, HSPA5,
HSPA8, HSPB1, ID1, ID2, ID3, IER2, IER3, IFITM3, IGF1R, IGFBP3, IGFBP5, INSIG1, IRF1, IRF2BP2, IRS2, ITGA6, ITM2C, IVNS1ABP, JAG1, JARID2, JUN, JUNB, JUND, JUP, KDM3A,
KDM6B, KDM7A, KLF10, KLF4, KLF6, KLF9, KLHL24, LDHA, LDLR, LGALS1, LGALS3, LITAF, LMNA, LMO4, LPIN1, LRIG1, MAF, MAFB, MAFF, MAP1LC3B, MARCKS, MCL1, MEF2C, MGLL, MKNK2,
MLF2, MRPS12, MRTFA, MSMO1, MT2A, MXD1, MYC, NAMPT, NCOA3, NDRG1, NEAT1, NFE2L2, NFIA, NFIB, NFIL3, NFKBIA, NR1D2, NR3C1, NR4A1, NR4A2, NUPR1, ODC1, P4HA1, PAM, PBX1,
PDCD4, PDPK1, PER1, PFKFB3, PFKP, PGK1, PHLDA1, PIGU, PIK3IP1, PIK3R1, PIM1, PKM, PKN1, PLOD2, PLPP3, PMAIP1, PMEPA1, PMP22, PNRC1, POLR1G, PPP1R15A, PRG2, PRKCSH, PRNP, PSAP,
PSAT1, PTP4A1, PTP4A3, PXDN, RGCC, RGS2, RHOB, RND3, RORA, RUNX1, S100A10, S100A6, SAT1, SATB1, SCD, SDC4, SELENOP, SERPINE1, SERPINE2, SESN1, SESN3, SGK1, SLC2A1, SLC2A3, SLC38A2,
SLC3A2, SLC7A5, SMAD3, SMAD7, SMIM29, SOX4, SOX9, SPARC, SQSTM1, SREBF1, STAT1, STAT3, STOM, TCF4, TCF7L2, TCP11L2, TFRC, TGFBI, TGIF1, TGM2, THBS1, TIMP2, TIMP3, TINAGL1, TIPARP,
TNFAIP3, TNS1, TOB1, TPM1, TRAF3, TRIB1, TRIB2, TSC22D1, TSC22D3, TUBA1A, TUBB2A, TXNIP, VEGFA, VIM, VLDLR, VSIG2, WSB1, YBX3, YPEL2, YPEL5, YWHAZ, ZFP36, ZFP36L1, ZFP36L2

Gene set: MXI1
